Organism: Mus musculus
Source: Mouse Genome Informatics, Mammalian Phenotype annotations of single-gene genotypes

Genes whose perturbation gives this phenotype (2):
- Tcf7l2 (transcription factor 7 like 2, T cell specific, HMG box): Tcf7l2<tm1Cle>/Tcf7l2<tm1Cle> PMID:12907761
- Tpst2 (protein-tyrosine sulfotransferase 2): Tpst2<grt>/Tpst2<grt> PMID:7964294

Further genes annotated to more specific terms (3):
- Drd2 (dopamine receptor D2)
- Fshr (follicle stimulating hormone receptor)
- Lats1 (large tumor suppressor)

Phenotype: enlarged adenohypophysis
increased size of the anterior part of the pituitary that secretes a variety of hormones
Identifier: MP:0008366
Synonyms: increased adenohypophysis size
Parent terms: is a abnormal adenohypophysis morphology
Child terms with annotated genes: adenohypophysis hyperplasia (3); adenohypophysis hypertrophy (1)
